Organism: Saccharomyces cerevisiae S288C
Source: Saccharomyces Genome Database phenotype annotations

Genes whose perturbation gives this phenotype (1):
- MTM1 (Mtm1p): null, classical genetics, zinc sulfate (10-20μM), significant decrease in zinc uptake in cells treated with ZnSO4 PMID:33872833

Phenotype: small molecule transport: decreased (zinc atom)
Parent terms: is a small molecule transport: decreased
